Organism: Sus scrofa
Source: Gene Ontology annotations
Aspect: biological process
Evidence codes: IEA electronic annotation

Genes annotated directly: involved in, IEA (8):
- IL12B (interleukin 12B)
- FOXP3 (forkhead box P3)
- IFNG (interferon gamma)
- IL12A (interleukin 12A)
- IL27RA (interleukin 27 receptor subunit alpha)
- TGFB1 (transforming growth factor beta 1)
- ARG2 (arginase 2)
- TLR4 (toll like receptor 4)

GO term: negative regulation of interleukin-17 production
Any process that stops, prevents, or reduces the frequency, rate, or extent of production of any member of the interleukin-17 family of cytokines.
Identifier: GO:0032700
Synonyms: down regulation of interleukin-17 production; downregulation of interleukin-17 production; negative regulation of Cytotoxic T-lymphocyte-associated antigen 8 secretion; negative regulation of IL-17 production
Parent terms: is a negative regulation of cytokine production; is a regulation of interleukin-17 production
Regulates: negatively regulates interleukin-17 production
